Set: MBD2
Species: Homo sapiens
Database: Harmonizome dataset NURSA Protein-Protein Interactions
Description: methyl-CpG binding domain protein 2. DNA methylation is the major modification of eukaryotic genomes and plays an essential role in mammalian development. Human proteins MECP2, MBD1, MBD2, MBD3, and MBD4 comprise a family of nuclear proteins related by the presence in each of a methyl-CpG binding domain (MBD). Each of these proteins, with the exception of MBD3, is capable of binding specifically to methylated DNA. MECP2, MBD1 and MBD2 can also repress transcription from methylated gene promoters. The protein encoded by this gene may function as a mediator of the biological consequences of the methylation signal. It is also reported that the this protein functions as a demethylase to activate transcription, as DNA methylation causes gene silencing. Two transcript variants encoding different isoforms have been found for this gene. [provided by RefSeq, Feb 2011] (NCBI Entrez Gene Database, 8932)
Link: http://www.ncbi.nlm.nih.gov/gene/8932
Set type: interacting protein
Association: protein-protein associations by co-occurrence of proteins in complexes recovered using IP-MS
Measurement: protein complex by immuno-precipitation followed by mass spectrometry

Genes (5):
MTA3 MBD3 MTA1 GATAD2B GATAD2A
